Organism: Homo sapiens
Source: ChEA3 tissue library, lymphatic
Content: genes co-expressed with the factor in samples of this tissue

Co-expressed genes (300):
SP2, PRAF2, PLP2, ZNF384, JSRP1, CRTC2, PPP1R11, MED15, FAM222B, SF3A1, S100A10, MAP1LC3B, CDC25B, MSN, UXS1, PRNP, TAF3, TICAM1, RP11-550F7.1, ISG20L2, WBP11, TRIM62, TBC1D25, UBQLN2, TFE3,
USP21, EMD, VAMP2, BRD2, USP36, FXYD5, ORAI1, C2CD4D, MMGT1, LIN37, SPATA2, SMNDC1, CCDC97, SFXN3, IKZF5, KDM2A, RP11-889L3.4, SF3B4, TPT1P9, CCNK, FOXJ2, RP11-61L23.2, ZNF574, PBXIP1, GOLGA7,
MED29, MAN2B2, XKR8, RUNX3, PYGO2, EHD1, RAB7A, MTND4P35, SNAI3, CTD-2576F9.1, ABC13-47488600E17.1, SLC2A3, CCSER2, DDX11L2, ZBTB2, ELF4, PRR14, TNIK, SGSH, NFATC2, DYNLRB1, ZBTB9, PORCN, FTSJ1, ADGRE5,
POM121C, OSBPL7, NXF1, TNFAIP3, MT-ND4, HABP4, ITPRIPL1, POLR2A, DYNLT1, UCP3, RASSF1, MOSPD3, BCORL1, SPOCK2, TOB2, ATF6B, BTG3, RP11-85G20.2, QRICH1, TAF6, COG1, PTGER4, CTA-313A17.3, DMAC2, GPR4,
HECTD3, FOXJ3, MT-CYB, GAREM2, SNRPFP1, BCL9L, SPACDR, FRG1CP, PHF1, RPL36AP15, PNMA1, CMTM3, DUSP7, GSK3A, PAF1, SPMIP8, NAA80, THEM5, POM121, CACNB1, MT-CO2, SURF2, LEPROTL1, SF1, SAMD10,
CMTM1, C9orf78, ARHGDIA, SRPRA, CD7, TPT1P4, PROSER1, SOD1P3, RIPK1, NDEL1, ST3GAL3, USB1, NAP1L5, KLF6, MT-ND5, ARID5A, NR4A2, GORASP2, PIGT, GOLGA6L5P, MAPK1IP1L, DIAPH1, DCAF5, MICAL2, TRAF1,
NT5C3AP1, POM121B, PACS1, ZFP36, PPP2R5C, CTRL, GPR132, RP11-1094M14.8, RP11-261C10.7, DYNLT3, RNF38, SARAF, SBDSP1, DSTNP2, RP11-752P2.2, RP11-114H7.1, NXT1, UBIAD1, CXCR4, RABGGTA, RNASEK, SMAD3, RWDD4P2, NR1D1, PIGU,
MADD, CREM, SNPH, TMEM109, RASA3, ZNF142, PI4KB, GDI1, CSNK1D, ANXA1, ELK1, SLC35A4, IER2, PPRC1, TTC22, RALA, GIMAP1-GIMAP5, RNF125, SIK3, TGOLN2, TRIM46, GPR171, RAB27A, CD99, HSPE1P3,
NLRP3, B4GALT3, RGL4, CDC42SE1, FOSL1, AC093838.4, CCDC184, STING1, DAMA-236L13.20, UPP1, CASS4, FHIP1B, PDE6D, SH2D2A, NANOS3, PPARD, FRS3, RP11-552F3.12, SNX19P3, DUSP4, RP11-460E7.8, ENO2, AC129492.1, MGAT5B, SLC9A8,
SLC3A2, EEF1A1P15, SH3GL1P1, TMEM88, HOXB8, ACD, FYCO1, SPRYD3, TAB2, SNRPA1, GIMAP7, RIPK2, NFKBIA, RP11-651P23.4, CTD-2135J3.4, ABHD14A, SLC25A44, MAP1S, SNRNP27, SIGIRR, TRGV10, PAICSP1, WIPF1, WNT1, CTD-2666L21.3,
SH3BGRL3, PITPNC1, EEF1A1P34, METRNL, WDR53, CXCL3, AC093162.5, SAP130, DUSP8, TRMO, SYNGR3, RANGRF, PPP1R15B, CD5, PRKCQ, FTH1P22, ITPRIP, MTATP6P2, ZBTB4, C6orf136, PSTPIP1, ATP6V1G2, SUPT5H, STRAP, FAM24B,
POFUT2, POLE3, RP11-137J7.3, USP42, LY6G5C, CST7, RP13-582O9.6, CMIP, JOSD1, RP11-686D22.10, HNRNPA3P2, GTF2B, TNFSF9, PTGER2, ARL4C, OXA1L, PHLDA1, PIAS3, ZFP36L2, RP11-274B21.4, TNFSF12, SNRPEP4, UBE2V1, STIM1, TSEN54

Transcription factor: RELA (RELA proto-oncogene, NF-kB subunit)
